ZNF253 (zinc finger protein 253)
Homo sapiens, ChEA3 tissue library, fibroblast

Content: genes co-expressed with the factor in samples of this tissue

Co-expressed genes (300):
ZNF589, FBXO40, SACK1F, KNOP1, CTD-2554C21.2, ZNF525, GNG4, CIBAR1P2, ZNF649, CORO2A, ADGRV1, ATCAY, ZSCAN2, ZFP42, PCDH11X, ZNF714, WNK3, NANOG, TMPRSS4, ZNF121, RAB11FIP4, GCNT2, GABRB3, TET1, SIRPB2,
B3GAT1, CXADR, ELAVL2, ZNF681, ZNF850, JMJD1C, CECR2, PREX2, TMEM236, ITK, CA14, TTYH1, USP44, MYO5C, LCK, FHDC1, LIN28A, L1TD1, VASH2, G2E3, FAM169A, SLC13A4, RBM47, SET, AASS,
ARHGAP8, MTND4P30, LIN28B, SNRPN, TTF2, METTL2B, RP11-255H23.2, DRAXIN, SULT2A1, ARID3B, JARID2, P2RY1, SPATA31C1, TRIM71, SALL4, RDH13, ADD2, ESRP1, FZD3, ZNF724, RP11-124L9.2, FBXW12, SLC27A5, DFFB, THAP9,
ACVR2B, ZNF813, HMGN2P46, GRID2, PDCD6IPP2, PRDM14, PTMA, TUNAR, LY75, ZNF44, SALL2, RP11-313J2.1, STRBP, RP11-455G16.1, CCDC88C, F11R, PLEKHH1, RNF125, OCLN, CHD7, ZNF620, SCG3, CRIPTO, ZNF43, TEX15,
POU2F1, IGF2BP1, TMT1A, CCDC141, TERF1, KIF21B, AKR1D1, PRKCQ, SLFN13, FGFR2, LINC02210, PIM2, CRIP3, SINHCAF, BNIP3P9, TLCD3B, PRKX, BEND4, TC2N, FHIP1A, XRCC2, TMEM156, VWDE, ZNF141, SORL1,
FAM124A, IQGAP2, RP11-90H3.2, CAMKV, PKIB, RP11-568K15.1, SERINC5, ZNF430, CD24, TRIM24, ZNF738, GULP1, ADGRG2, NDUFA7, MYCN, ZNF788P, SLC39A10, ZNF732, IL17RD, RPS4XP5, B3GALT1, VSIG1, CHTOP, ZNF107, KDF1,
AIF1L, RP11-65E22.2, RP11-330M2.4, CTNNA2, N4BP2, ARFGEF3, CACNA1B, ZNF519, AACS, SYNE4, TMC2, NR6A1, RP11-169L17.3, FAM221A, JADE1, ZNF826P, PROM2, PGBD5, GRK3, AC005176.2, PTBP2, PCDHA10, HMGB1P20, IGDCC3, ZNF90,
ADAM1B, SRGAP3, IGSF1, MAL2, SEPTIN7P2, ZNF708, EPHA1, AP006285.1, AP006285.2, ZNF195, LILRA4, PHLPP1, ZNF486, CALN1, MORN3, NLRP2, SEMA6A, RESF1, ZNF286A, GRTP1, POLR3G, PLA2G3, ZNF602P, NLN, EPB41L4B,
GPATCH4, PAPOLG, PPP1R16B, ABCG5, KDM6A, AL354828.2, CTC-559E9.6, TTC9, ADCY2, HMGCR, AGMAT, IDH1, SPRYD4, ZNF462, PHC1, LRIG2, DCP2, SEPHS1, CGNL1, IHO1, CCNB1IP1, TESMIN, ZNF396, VRTN, HLA-DOA,
DGKK, CHST6, RPS19P3, MAP7, MDN1, TMEM125, KLKB1, E2F5, TRPV3, CDH3, NKAIN1, PROKR1, LRRC8B, VENTXP4, PROM1, STK26, RP11-444E17.6, DYDC1, USP28, HELLS, AK7, LRRC37A5P, STAP2, ZNF595, SH3GL3,
ZNF675, RP11-552F3.12, TUBB2B, RAB39A, HSP90AB2P, HOOK1, PTCHD1, ODAPH, CLCN2, PIF1, ENPP3, UNC13A, RIMS4, LLGL2, KDM5B, WDR97, UGT8, CASP14, PLEKHG4B, PDE6A, CHEK2, TPTEP1, TMEM213, SMYD4, ZDHHC22,
FUBP1, N4BP3, RPL5P29, RPL23P2, RP11-700P18.2, GLDC, MPV17L, FLVCR1, FNBP1L, KLHDC7A, MAP3K9, SYT6, MBTD1, GPR63, ZNF93, DHTKD1, SCN1A, ANKRD18CP, AP1M2, ENTREP1, LDHB, PLCXD1, BICDL1, KLF8, PAIP2B
